GO Biological Process Annotations 2023
Organism: Homo sapiens
Source: Harmonizome
curated annotations of genes with biological processes

atrioventricular node cell differentiation: BMPR1A, MAML1, TBX5
regulation of renal system process: AGT, AGTR1, CORIN, EMP2, PTPRO
  Any process that modulates the frequency, rate or extent of a system process, a multicellular organismal process carried out by the renal system. (Gene Ontology, GO_0098801)
dADP catabolic process: NUDT18
  The chemical reactions and pathways resulting in the breakdown of dADP, deoxyadenosine diphosphate (2'-deoxyadenosine 5'-diphosphate). (Gene Ontology, GO_0046057)
purine ribonucleoside salvage: HPRT1, PGM2
  Any process which produces a purine nucleoside from derivatives of it, without de novo synthesis. (Gene Ontology, GO_0006166)
convergent extension involved in organogenesis: MESP1
  The morphogenetic process in which an epithelium narrows along one axis and lengthens in a perpendicular axis contribution to the shaping of an organ. (Gene Ontology, GO_0060029)
regulation of fear response: APOE
  Any process that modulates the frequency, rate or extent of fear response. (Gene Ontology, GO_1903365)
regulation of hexokinase activity: TIGAR
  Any process that modulates the frequency, rate or extent of hexokinase activity. (Gene Ontology, GO_1903299)
polyubiquitinated protein transport: HDAC6
  The directed movement of polyubiquitinated proteins in a cell, including the movement of proteins between specific compartments or structures within a cell. (Gene Ontology, GO_0070844)
cysteine transport: MFSD12, SLC1A1
  The directed movement of cysteine into, out of or within a cell, or between cells, by means of some agent such as a transporter or pore. (Gene Ontology, GO_0042883)
maltose catabolic process: MGAM
acetylcholine metabolic process: ACHE, BCHE, CHAT, SLC44A4, SLC5A7
  The chemical reactions and pathways involving acetylcholine, the acetic acid ester of the organic base choline. Acetylcholine is a major neurotransmitter and neuromodulator both in the central and peripheral nervous systems. It also acts as a paracrine signal in various non-neural tissues. (Gene Ontology, GO_0008291)
fat-soluble vitamin biosynthetic process: BCO1, UBIAD1
  The chemical reactions and pathways resulting in the formation of any of a diverse group of vitamins that are soluble in organic solvents and relatively insoluble in water. (Gene Ontology, GO_0042362)
tropane alkaloid metabolic process: BCHE
  The chemical reactions and pathways involving tropane alkaloids, compounds containing the 8-methyl-8-azabicyclo(3.2.1)octane ring system. (Gene Ontology, GO_0046448)
regulation of thalamus size: SLC6A4
negative regulation of epinephrine secretion: ADRA2A, ADRA2B, ADRA2C, CRH
  Any process that stops, prevents, or reduces the frequency, rate or extent of the regulated release of epinephrine. (Gene Ontology, GO_0032811)
regulation of nucleobase-containing compound transport: KHDRBS1, RIPK1
  Any process that modulates the frequency, rate or extent of the directed movement of nucleobases, nucleosides, nucleotides and nucleic acids, into, out of or within a cell, or between cells, by means of some agent such as a transporter or pore. (Gene Ontology, GO_0032239)
hexose phosphate transport: SLC17A3, SLC37A1, SLC37A2, SLC37A3, SLC37A4
  The directed movement of hexose phosphate into, out of or within a cell, or between cells, by means of some agent such as a transporter or pore. (Gene Ontology, GO_0015712)
negative regulation of norepinephrine secretion: ADRA2A, ADRA2B, ADRA2C
  Any process that decreases the frequency, rate or extent of the regulated release of norepinephrine. (Gene Ontology, GO_0010700)
sister chromatid biorientation: BOD1, CHAMP1, RB1
  The cell cycle process in which sister chromatids establish stable attachments to microtubules emanating from opposite spindle poles. (Gene Ontology, GO_0031134)
guanine metabolic process: SLC25A16
  The chemical reactions and pathways involving guanine, 2-amino-6-hydroxypurine, a purine that is one of the five main bases found in nucleic acids and a component of a number of phosphorylated guanosine derivatives whose metabolic or regulatory functions are important. (Gene Ontology, GO_0046098)
regulation of antifungal innate immune response: FAM3A, PLA2G5, SPI1, TRIM62, USP15
regulation of L-dopa decarboxylase activity: PARK7
  Any process that modulates the frequency, rate or extent of L-dopa decarboxylase activity. (Gene Ontology, GO_1903198)
neutrophil degranulation: ANXA3, STXBP2, STXBP3, VAMP2, VAMP7, VAMP8
  The regulated exocytosis of secretory granules containing preformed mediators such as proteases, lipases, and inflammatory mediators by a neutrophil. (Gene Ontology, GO_0043312)
germline stem cell asymmetric division: ING2
  The self-renewing division of a germline stem cell, to produce a daughter stem cell and a daughter germ cell which will divide to form one or more gametes. (Gene Ontology, GO_0098728)
viral penetration into host nucleus: KPNA2, KPNA6
  The crossing by the virus of the host nuclear membrane, either as naked viral genome or for small viruses as an intact capsid. (Gene Ontology, GO_0075732)
mitochondrial protein catabolic process: AFG1L, BNIP3, BNIP3L, SFI1, SPATA18, YME1L1
  The chemical reactions and pathways resulting in the breakdown of a mitochondrial protein. This process is necessary to maintain the healthy state of mitochondria and is thought to occur via the induction of an intramitochondrial lysosome-like organelle that acts to eliminate the damaged oxidised mitochondrial proteins without destroying the mitochondrial structure. (Gene Ontology, GO_0035694)
regulation of endodermal cell differentiation: COL5A1, COL5A2, DKK1, MACROH2A1
  Any process that modulates the frequency, rate or extent of endodermal cell differentiation. (Gene Ontology, GO_1903224)
Golgi transport vesicle coating: ARFGAP2, ARFGAP3, GBF1, TMED10, TMED2, TMED9
  The addition of specific coat proteins to Golgi membranes during the formation of transport vesicles. (Gene Ontology, GO_0048200)
eosinophil mediated immunity: CCL3, FCER1A, VAMP2, VAMP7, VAMP8
strand displacement: RTEL1
  The rejection of the broken 3' single-strand DNA molecule that formed heteroduplex DNA with its complement in an intact duplex DNA. The Watson-Crick base pairing in the original duplex is restored. The rejected 3' single-strand DNA molecule reanneals with its original complement to reform two intact duplex molecules. (Gene Ontology, GO_0000732)
